Organism: Mus musculus
Source: Enrichr library MGI Mammalian Phenotype 2017
Set type: genes associated with a phenotype

Genes (50):
Akap1, Atm, Brwd1, Ccnb1ip1, Cdc20, Cdc25b, Cks2, Cpeb1, Dicer1, Dmc1, Fmn2, Fmr1, Gja4, Gpr3, Hormad1, Hormad2, Hsf1, Lfng, Lmna, Mei1, Mlh1, Mlh3, Mos, Msh4, Msh5,
Nos3, Nppc, Npr2, Pabpc1l, Pde3a, Prdm9, Rad21, Rad21l, Rad51c, Rec8, Rspo1, SGO2, Spo11, Stra8, Sun1, Syce2, Syce3, Sycp2, Sycp3, Terb1, Tet1, Tex12, Trip13, Trp73, Ubb

Gene set: MP:0005168 abnormal female meiosis
